Set: TG(24:1(15Z)/18:4(6Z,9Z,12Z,15Z)/22:5(4Z,7Z,10Z,13Z,16Z))
Species: Homo sapiens
Database: Harmonizome dataset HMDB Metabolites of Enzymes
Link: http://www.hmdb.ca/metabolites/HMDB52309
Set type: metabolite
Association: protein-metabolite associations by manual literature curation
Measurement: association by literature curation

Genes (34):
- MTTP (microsomal triglyceride transfer protein)
- PNLIP (pancreatic lipase)
- MOGAT1 (monoacylglycerol O-acyltransferase 1)
- LIPA (lipase A, lysosomal acid type)
- CEL (carboxyl ester lipase)
- MGLL (monoglyceride lipase)
- CES1 (carboxylesterase 1)
- MOGAT3 (monoacylglycerol O-acyltransferase 3)
- CPT1B (carnitine palmitoyltransferase 1B)
- P4HB (prolyl 4-hydroxylase subunit beta)
- CPT2 (carnitine palmitoyltransferase 2)
- APOC3 (apolipoprotein C3)
- CPT1A (carnitine palmitoyltransferase 1A)
- LIPC (lipase C, hepatic type)
- LIPE (lipase E, hormone sensitive type)
- PNPLA4 (patatin like domain 4, phospholipase and triacylglycerol lipase)
- APOA4 (apolipoprotein A4)
- APOA1 (apolipoprotein A1)
- LPL (lipoprotein lipase)
- PNLIPRP2 (pancreatic lipase related protein 2 (gene/pseudogene))
- PLB1 (phospholipase B1)
- CD36 (CD36 molecule (CD36 blood group))
- APOB (apolipoprotein B)
- DGAT2 (diacylglycerol O-acyltransferase 2)
- SLC27A1 (solute carrier family 27 member 1)
- DGAT1 (diacylglycerol O-acyltransferase 1)
- CETP (cholesteryl ester transfer protein)
- LIPG (lipase G, endothelial type)
- PNLIPRP1 (pancreatic lipase related protein 1)
- APOE (apolipoprotein E)
- PNPLA3 (patatin like domain 3, 1-acylglycerol-3-phosphate O-acyltransferase)
- LIPF (lipase F, gastric type)
- APOA5 (apolipoprotein A5)
- MOGAT2 (monoacylglycerol O-acyltransferase 2)
